Transcription factor: ATF3 (activating transcription factor 3)
Species: Homo sapiens
Database: TransmiR v3, literature

Repressed microRNAs (3):
- hsa-mir-135b: endometrium stromal cells, ChIP; PMID 33846304
- hsa-mir-199a-2: PMID 27573019
- hsa-mir-590: feedback loop; PMID 25150595
